cerebellar Purkinje cell layer development (GO:0021680)
Mus musculus, miEAA, GO Annotations indirect mature

microRNAs (18):
mmu-miR-141-3p mmu-miR-149-5p mmu-miR-17-5p mmu-miR-181a-5p mmu-miR-181b-5p mmu-miR-200a-3p mmu-miR-223-3p mmu-miR-24-3p mmu-miR-26a-5p mmu-miR-301b-3p mmu-miR-30e-5p mmu-miR-340-5p mmu-miR-3473d mmu-miR-668-3p mmu-miR-674-5p mmu-miR-741-3p mmu-miR-7a-5p mmu-miR-7b-5p
